Organism: Homo sapiens
Source: ChEA3 tissue library, fibroblast
Content: genes co-expressed with the factor in samples of this tissue

Co-expressed genes (300):
FAAH2, OR4C5, RP11-107P7.6, CTD-3018O17.5, CHCHD4P4, RP4-803A2.2, RP11-178C3.6, RP11-524O24.2, RPL37P25, LRGUK, PABPC1L, RP11-40C6.2, ALG1L10P, AC140076.1, ARL4AP2, RP11-262M14.2, RP11-210N13.1, CFAP144P1, MKNK1, SSUH2, GPR143, CEP162, RP11-668G10.2, AGER, RP1-99E18.2,
POLH, SEPTIN1, GTF2IRD1P1, RP11-367H5.8, OR52V1P, TUT7, TDP1, REP15, AL355480.4, ZNF211, SLCO6A1, ZNF518A, AMZ2P2, CNPY3, CSPG4P12, TMLHE, PPP3CC, ABCD3, POLG, MTND5P15, LARP1B, CTD-2060C23.1, DDC, AC009120.3, CEPT1,
RIDA, RPL7L1P4, SUCO, TAF7L, CABIN1, UNC13B, TMEM171, HNRNPCP9, TRBV12-4, ARF4P2, PTPRQ, LPCAT4, RP11-824M15.3, LARP1BP1, YWHABP1, RPL7L1P12, RP11-441M10.1, TMEM221, HNRNPDLP2, CHKA, OR7E2P, RP5-854E16.2, AC008074.1, TARS1, DENR,
HYKK, SIGLEC9, SYCP2, TTLL11, MAGI2, BRWD3, COX7CP1, PPHLN1, RP13-228J13.5, ALG1L2, AP3M2, CCDC138, RGL3, MTRF1L, PPFIA1, MLLT10, FRG2B, HMGB1P3, USP33, THAP12P9, EXOSC3, AC079907.1, CFAP210, TUBB1, TTLL6,
MED22, BBX, TRIM16L, PPP4R3A, AK5, PUM3, SRSF8, FAM133B, CTB-134H23.2, DLGAP1, CCDC66, RP11-415I12.1, HTR5BP, AGO3, C22orf23, CHCHD3, SETD1A, MFSD1P1, AMOTL1, CPA3, YIPF7, RPL17P26, VPS26BP1, AC007326.1, LNPK,
RP11-15B24.5, CHCHD4, B3GALNT2, MED20, DTNBP1, SMIM11B, GPT2, DIAPH3, PHF20L1, SMCO1, KLHL20, EMSY, CBY1, LRCH1, SLC16A7, TARDBP, HACD3, SLC52A3, MTND5P23, MTCYBP7, RIF1, ZNF33B, PRPF31, BCCIP, RP11-162A12.3,
MYRF, DCK, FOXC1, GOLPH3, RP11-299L17.1, MTA3, KLHL17, TEDC2, GAPDHP59, NMRAL1, CCNK, SERPINE3, RP11-316K19.3, RTL10, NTN5, PAICS, SYT10, NEMF, NUP160, TRNT1, TTC6, RP11-30K9.1, GPAA1P2, RP11-8L18.2, ATP5MC1P5,
ESF1, ECD, RPL26P35, ZNF775, GOLGA8IP, VANGL1, RP11-12K11.1, R3HDML, NDUFS3, IREB2, BPTF, DCP1A, LRRC58, E2F3, CAD, DDX56, RPL21P23, GINS1, SCTR, VDAC1, MAT2A, RP11-79D8.2, MYO5C, MYBBP1A, TMEM87A,
RP11-927P21.5, EIF2B5, RP11-212F11.1, RP11-346E8.1, SRSF2, RANBP17, RAF1, CTB-159G17.3, GIT1, OFD1, FHDC1, RP4-603I14.3, CRB3, CAMSAP1, PRR4, PLAA, SH3GL3, TSSC2, MAU2, NOLC1, SCN4A, GRIK1, XPO5, LARS2, RP1-223H12.5,
BUB1B, HSPD1, PKN2, DEPDC1B, KIAA0319L, IPO11, PDCD2L, ECHDC3, LSM6P2, RNPS1, AC009977.1, CCNJL, CEP120, HNRNPAB, NASP, UBA1, FAM9C, CXXC1, RPL7L1, MED14, SYT2, RP11-437B10.1, LIN28B, SEPHS1, CASC3,
RPL30P11, AC125634.1, CENPH, ELAC2, RP11-809N8.5, NBN, NKAIN1, VRTN, C1orf146, QKI, RCC2, PROM1, COMMD1, CHML, SYT6, IGDCC3, ESRP1, GEMIN4, HSP90AB1, SLC25A24, PPM1G, RGPD1, SMARCD1, MCM3, AC004824.1,
AC004824.2, RASL10B, KLHL23, SIRT7, NRG3, TRMT10A, ANAPC1, HNRNPC, PROSER1, AC008759.1, JPH1, SMIM35, FBL, DCST1, FRAT2, AIF1L, RBPMS2, PPRC1, SLCO4C1, ADAMTS20, UTP18, ARX, ORC1, HMGB3, VANGL2

Transcription factor: ZBTB9 (zinc finger and BTB domain containing 9)
